Organism: Homo sapiens
Source: Harmonizome dataset GeneRIF Biological Term Annotations
Set type: biological term
Association: gene-biological term associations from literature-supported statements describing functions of genes
Measurement: association by literature curation

Genes (22):
- DUOX2 (dual oxidase 2)
- PARP1 (poly(ADP-ribose) polymerase 1)
- KIN (Kin17 DNA and RNA binding protein)
- TRPM7 (transient receptor potential cation channel subfamily M member 7)
- LRRC8A (leucine rich repeat containing 8 VRAC subunit A)
- TSHR (thyroid stimulating hormone receptor)
- IYD (iodotyrosine deiodinase)
- KDR (kinase insert domain receptor)
- SLC5A5 (solute carrier family 5 member 5)
- NKX2-1 (NK2 homeobox 1)
- AFP (alpha fetoprotein)
- VEGFA (vascular endothelial growth factor A)
- MAPT (microtubule associated protein tau)
- SLC5A8 (solute carrier family 5 member 8)
- SLC26A4 (solute carrier family 26 member 4)
- ANO1 (anoctamin 1)
- PGF (placental growth factor)
- TPO (thyroid peroxidase)
- HTN3 (histatin 3)
- VEGFB (vascular endothelial growth factor B)
- BRAF (B-Raf proto-oncogene, serine/threonine kinase)
- CREM (cAMP responsive element modulator)

Set: iodide
A monoatomic iodine that has formula I. (Chemical Entities of Biological Interest Ontology, CHEBI_16382)
